Organism: Homo sapiens
Source: Harmonizome dataset ENCODE Histone Modification Site Profiles
Set type: histone modification site profile
Association: gene-histone modification site profile associations by modification of histone near gene in cell line
Measurement: histone DNA-binding by ChIP-seq

Genes (2163):
A2M, A4GALT, AAAS, AACS, AADAT, AAGAB, AAK1, AAMDC, AAMP, AANAT, AAR2, AARD, AARS1, AARS2, AARSD1, AASDH, AASDHPPT, AASS, AATF, ABAT, ABCA1, ABCA11P, ABCA17P, ABCA2, ABCA3,
ABCA5, ABCA6, ABCA7, ABCA8, ABCA9, ABCB10, ABCB4, ABCB6, ABCB7, ABCB8, ABCB9, ABCC1, ABCC10, ABCC3, ABCC4, ABCC5, ABCC6P2, ABCD1, ABCD2, ABCD3, ABCD4, ABCE1, ABCF2, ABCF3, ABCG2,
ABCG4, ABHD1, ABHD10, ABHD11, ABHD12, ABHD12B, ABHD13, ABHD14A, ABHD14A-ACY1, ABHD14B, ABHD15, ABHD17A, ABHD17B, ABHD17C, ABHD18, ABHD2, ABHD3, ABHD4, ABHD5, ABHD6, ABHD8, ABI1, ABI2, ABI3, ABI3BP,
ABL1, ABL2, ABLIM2, ABLIM3, ABRA, ABRACL, ABT1, ABTB1, ABTB2, ABTB3, ACAA1, ACAA2, ACACA, ACAD10, ACAD11, ACAD8, ACAD9, ACADL, ACADM, ACADS, ACADSB, ACADVL, ACAP2, ACAP3, ACAT1,
ACAT2, ACBD3, ACBD4, ACBD5, ACBD6, ACBD7, ACCS, ACD, ACE, ACER2, ACER3, ACHE, ACIN1, ACKR4, ACLY, ACO1, ACO2, ACOT1, ACOT12, ACOT13, ACOT2, ACOT4, ACOT7, ACOT8, ACOT9,
ACOX1, ACOX2, ACOX3, ACP1, ACP2, ACP3, ACP6, ACRBP, ACSF2, ACSF3, ACSL1, ACSL3, ACSL4, ACSL6, ACSM3, ACSS1, ACSS2, ACSS3, ACTA2, ACTB, ACTG1, ACTL10, ACTL6A, ACTMAP, ACTN1,
ACTN2, ACTN3, ACTN4, ACTR10, ACTR1A, ACTR1B, ACTR2, ACTR3, ACTR3B, ACTR3C, ACTR5, ACTR6, ACTR8, ACTRT3, ACVR1, ACVR1B, ACVR1C, ACVR2A, ACVR2B, ACVRL1, ACY1, ACYP1, ACYP2, ADA, ADAM10,
ADAM11, ADAM12, ADAM15, ADAM17, ADAM19, ADAM22, ADAM23, ADAM32, ADAM33, ADAM9, ADAMTS1, ADAMTS10, ADAMTS12, ADAMTS14, ADAMTS15, ADAMTS16, ADAMTS17, ADAMTS19, ADAMTS2, ADAMTS3, ADAMTS4, ADAMTS5, ADAMTS6, ADAMTS7, ADAMTS8,
ADAMTS9, ADAMTS9-AS2, ADAMTSL1, ADAMTSL4, ADAMTSL5, ADAP2, ADAR, ADARB1, ADAT1, ADAT2, ADAT3, ADCK1, ADCK2, ADCK5, ADCY1, ADCY3, ADCY4, ADCY5, ADCY6, ADCY8, ADCY9, ADD1, ADD3, ADGB, ADGRA2,
ADGRA3, ADGRB2, ADGRB3, ADGRD2, ADGRE5, ADGRF3, ADGRG2, ADGRG6, ADGRL1, ADGRL2, ADGRL4, ADGRV1, ADH1B, ADH1C, ADH5, ADHFE1, ADI1, ADIPOR1, ADIPOR2, ADIRF, ADISSP, ADK, ADM, ADM2, ADM5,
ADNP, ADNP2, ADO, ADORA1, ADORA2B, ADPGK, ADPRH, ADPRM, ADPRS, ADRA1B, ADRA1D, ADRA2A, ADRA2C, ADRB2, ADRM1, ADSL, ADSS1, ADSS2, AEBP1, AEBP2, AEN, AFAP1, AFAP1L1, AFAP1L2, AFF1,
AFF2, AFF4, AFG3L1P, AFG3L2, AFMID, AFTPH, AGA, AGAP1, AGAP11, AGAP3, AGBL2, AGBL3, AGBL4, AGBL5, AGFG1, AGFG2, AGGF1, AGK, AGL, AGMAT, AGMO, AGO1, AGO2, AGO3, AGO4,
AGPAT1, AGPAT2, AGPAT3, AGPAT4, AGPAT5, AGPS, AGRN, AGRP, AGTPBP1, AGTR1, AGTRAP, AHCTF1, AHCY, AHCYL1, AHCYL2, AHDC1, AHI1, AHNAK, AHNAK2, AHR, AHSA1, AHSA2P, AIDA, AIFM1, AIFM2,
AIFM3, AIG1, AIMP1, AIMP2, AIP, AIRIM, AJAP1, AJM1, AJUBA, AK1, AK2, AK3, AK4, AK5, AK7, AK8, AK9, AKAP1, AKAP10, AKAP11, AKAP12, AKAP13, AKAP5, AKAP7, AKAP8,
AKAP8L, AKAP9, AKIP1, AKIRIN1, AKIRIN2, AKR1A1, AKR1B1, AKR1B10, AKR1B15, AKR1C1, AKR1E2, AKR7A2, AKR7A3, AKT1, AKT1S1, AKT2, AKT3, AKTIP, ALAD, ALAS1, ALCAM, ALDH16A1, ALDH18A1, ALDH1A2, ALDH1A3,
ALDH1B1, ALDH1L1, ALDH1L2, ALDH2, ALDH3A2, ALDH4A1, ALDH5A1, ALDH6A1, ALDH7A1, ALDH9A1, ALDOA, ALDOC, ALG1, ALG10, ALG10B, ALG11, ALG12, ALG13, ALG14, ALG2, ALG3, ALG5, ALG6, ALG8, ALG9,
ALK, ALKBH1, ALKBH2, ALKBH3, ALKBH4, ALKBH5, ALKBH6, ALKBH7, ALKBH8, ALMS1, ALOX12, ALOX15B, ALOXE3, ALPK1, ALPL, ALS2, ALS2CL, ALX1, ALYREF, AMACR, AMBRA1, AMD1, AMDHD1, AMDHD2, AMER1,
AMER2, AMFR, AMIGO1, AMIGO2, AMIGO3, AMMECR1L, AMN, AMN1, AMOT, AMOTL1, AMOTL2, AMPD2, AMPD3, AMPH, AMZ2, AMZ2P1, ANAPC1, ANAPC10, ANAPC11, ANAPC13, ANAPC15, ANAPC16, ANAPC2, ANAPC4, ANAPC5,
ANAPC7, ANG, ANGEL1, ANGEL2, ANGPT1, ANGPT2, ANGPTL1, ANGPTL2, ANGPTL4, ANGPTL5, ANK2, ANK3, ANKAR, ANKDD1A, ANKEF1, ANKFY1, ANKH, ANKHD1, ANKHD1-EIF4EBP3, ANKIB1, ANKLE1, ANKLE2, ANKMY1, ANKMY2, ANKRA2,
ANKRD1, ANKRD10, ANKRD11, ANKRD12, ANKRD13A, ANKRD13B, ANKRD13C, ANKRD13D, ANKRD16, ANKRD17, ANKRD18A, ANKRD18B, ANKRD18DP, ANKRD20A5P, ANKRD24, ANKRD26, ANKRD27, ANKRD28, ANKRD29, ANKRD30BL, ANKRD31, ANKRD33, ANKRD33B, ANKRD34A, ANKRD34B,
ANKRD35, ANKRD36, ANKRD36B, ANKRD36BP2, ANKRD37, ANKRD39, ANKRD40, ANKRD42, ANKRD44, ANKRD45, ANKRD46, ANKRD49, ANKRD50, ANKRD52, ANKRD53, ANKRD54, ANKRD6, ANKRD9, ANKS1A, ANKS1B, ANKS3, ANKS6, ANKZF1, ANLN, ANO10,
ANO2, ANO3, ANO4, ANO5, ANO6, ANO8, ANP32A, ANP32B, ANP32E, ANPEP, ANTXR1, ANTXR2, ANTXRL, ANXA1, ANXA11, ANXA2, ANXA2R, ANXA3, ANXA4, ANXA5, ANXA6, ANXA7, AOPEP, AOX1, AP1AR,
AP1B1, AP1G1, AP1G2, AP1M1, AP1S1, AP1S2, AP1S3, AP2A1, AP2A2, AP2B1, AP2M1, AP2S1, AP3B1, AP3B2, AP3D1, AP3M1, AP3M2, AP3S1, AP3S2, AP4B1, AP4E1, AP4M1, AP4S1, AP5M1, AP5S1,
AP5Z1, APAF1, APBA1, APBA3, APBB1, APBB1IP, APBB2, APBB3, APC, APCDD1, APCDD1L, APEH, APEX1, APEX2, APH1A, APH1B, API5, APIP, APLF, APLN, APLP1, APLP2, APMAP, APOA1, APOA5,
APOBEC3B, APOBEC3C, APOBEC3D, APOBEC3F, APOBEC3G, APOC1, APOC1P1, APOD, APOE, APOL1, APOL2, APOL6, APOLD1, APOM, APOO, APOOL, APP, APPBP2, APPL1, APPL2, APRT, APTX, AQP11, AQP3, AQP9,
AQR, AR, ARAF, ARAP1, ARAP2, ARAP3, ARC, ARCN1, AREL1, ARF1, ARF3, ARF4, ARF5, ARF6, ARFGAP1, ARFGAP2, ARFGAP3, ARFGEF1, ARFGEF2, ARFGEF3, ARFIP1, ARFIP2, ARFRP1, ARG2, ARGLU1,
ARHGAP1, ARHGAP10, ARHGAP11A, ARHGAP11B, ARHGAP12, ARHGAP17, ARHGAP18, ARHGAP19, ARHGAP19-SLIT1, ARHGAP20, ARHGAP21, ARHGAP22, ARHGAP23, ARHGAP24, ARHGAP26, ARHGAP29, ARHGAP31, ARHGAP33, ARHGAP4, ARHGAP40, ARHGAP42, ARHGAP44, ARHGAP5, ARHGAP5-AS1, ARHGAP6,
ARHGDIA, ARHGDIB, ARHGEF1, ARHGEF10, ARHGEF10L, ARHGEF11, ARHGEF12, ARHGEF17, ARHGEF18, ARHGEF2, ARHGEF25, ARHGEF26, ARHGEF26-AS1, ARHGEF28, ARHGEF3, ARHGEF37, ARHGEF39, ARHGEF40, ARHGEF7, ARHGEF9, ARID1A, ARID1B, ARID2, ARID3A, ARID3B,
ARID3C, ARID4A, ARID4B, ARID5A, ARID5B, ARIH1, ARIH2, ARIH2OS, ARK2N, ARL1, ARL10, ARL13B, ARL14EP, ARL15, ARL16, ARL2, ARL2-SNX15, ARL2BP, ARL3, ARL4A, ARL4C, ARL4D, ARL5A, ARL5B, ARL5C,
ARL6, ARL6IP1, ARL6IP4, ARL6IP5, ARL6IP6, ARL8A, ARL8B, ARL9, ARMC1, ARMC10, ARMC2, ARMC3, ARMC5, ARMC6, ARMC7, ARMC8, ARMC9, ARMCX1, ARMCX2, ARMCX3, ARMCX4, ARMCX5, ARMCX5-GPRASP2, ARMCX6, ARMH1,
ARMH3, ARMH4, ARNT, ARNT2, ARPC1A, ARPC1B, ARPC2, ARPC3, ARPC4, ARPC4-TTLL3, ARPC5, ARPC5L, ARPIN, ARPIN-AP3S2, ARPP19, ARRB1, ARRB2, ARRDC1, ARRDC1-AS1, ARRDC2, ARRDC3, ARRDC4, ARSA, ARSB, ARSD,
ARSI, ARSJ, ARSK, ART3, ART5, ARTN, ARV1, ARVCF, AS3MT, ASAH1, ASAH2B, ASAP1, ASAP2, ASAP3, ASB1, ASB13, ASB16-AS1, ASB3, ASB5, ASB6, ASB7, ASB8, ASB9, ASCC1, ASCC2,
ASCC3, ASF1A, ASF1B, ASGR1, ASH1L, ASH2L, ASIC1, ASL, ASNS, ASNSD1, ASPH, ASPHD1, ASPHD2, ASPM, ASPSCR1, ASRGL1, ASS1, ASTE1, ASTN1, ASXL1, ASXL2, ASXL3, ATAD1, ATAD2, ATAD2B,
ATAD3A, ATAD3B, ATAD5, ATE1, ATF1, ATF2, ATF3, ATF4, ATF5, ATF6, ATF6B, ATF7, ATF7IP, ATF7IP2, ATG10, ATG101, ATG12, ATG13, ATG14, ATG16L1, ATG16L2, ATG2A, ATG2B, ATG3, ATG4A,
ATG4B, ATG4C, ATG4D, ATG5, ATG7, ATG9A, ATIC, ATL1, ATL2, ATL3, ATM, ATMIN, ATN1, ATOH7, ATOH8, ATOX1, ATP10A, ATP10D, ATP11A, ATP11B, ATP13A1, ATP13A2, ATP1A1, ATP1A1-AS1, ATP1A3,
ATP1B1, ATP1B2, ATP1B3, ATP2A1, ATP2A2, ATP2A3, ATP2B4, ATP5F1A, ATP5F1B, ATP5F1C, ATP5F1D, ATP5F1E, ATP5IF1, ATP5MC1, ATP5MC2, ATP5MC3, ATP5ME, ATP5MF, ATP5MF-PTCD1, ATP5MG, ATP5MJ, ATP5PB, ATP5PD, ATP5PF, ATP5PO,
ATP6AP1, ATP6AP2, ATP6V0A1, ATP6V0A2, ATP6V0B, ATP6V0C, ATP6V0CP3, ATP6V0D1, ATP6V0E1, ATP6V0E2, ATP6V1A, ATP6V1B2, ATP6V1C1, ATP6V1D, ATP6V1E1, ATP6V1F, ATP6V1G1, ATP6V1G2, ATP6V1H, ATP7A, ATP7B, ATP8A1, ATP8B1, ATP8B2, ATP8B3,
ATP9A, ATP9B, ATPAF1, ATPAF2, ATR, ATRAID, ATRIP, ATRN, ATRNL1, ATRX, ATXN1, ATXN10, ATXN1L, ATXN2, ATXN2L, ATXN3, ATXN7, ATXN7L1, ATXN7L2, ATXN7L3, ATXN7L3B, AUH, AUNIP, AUP1, AURKA,
AURKAIP1, AURKB, AURKC, AUTS2, AVEN, AVL9, AVPI1, AVPR1A, AVPR1B, AXDND1, AXIN1, AXIN2, AXL, AZI2, AZIN1, AZIN2, B2M, B3GALNT1, B3GALNT2, B3GALT2, B3GALT4, B3GALT6, B3GAT2, B3GAT3, B3GLCT,
B3GNT1, B3GNT2, B3GNT4, B3GNT5, B3GNT8, B3GNT9, B4GALNT1, B4GALNT2, B4GALNT3, B4GALT1, B4GALT2, B4GALT3, B4GALT4, B4GALT5, B4GALT6, B4GALT7, B9D1, B9D2, BAALC, BAALC-AS2, BABAM1, BABAM2, BACC1, BACE1, BACE2,
BACH2, BAD, BAG1, BAG2, BAG3, BAG4, BAG5, BAHCC1, BAHD1, BAIAP2, BAIAP2L1, BAK1, BAMBI, BANF1, BANK1, BANP, BAP1, BARD1, BARHL1, BARHL2, BASP1, BATF2, BATF3, BAX, BAZ1A,
BAZ1B, BAZ2A, BAZ2B, BBC3, BBIP1, BBLN, BBOF1, BBS1, BBS10, BBS12, BBS2, BBS4, BBS5, BBS7, BBS9, BBX, BCAM, BCAP29, BCAP31, BCAR1, BCAR3, BCAS2, BCAS3, BCAS4, BCAT1,
BCAT2, BCCIP, BCDIN3D, BCHE, BCKDHA, BCKDHB, BCKDK, BCL10, BCL11A, BCL11B, BCL2, BCL2A1, BCL2L1, BCL2L10, BCL2L11, BCL2L12, BCL2L13, BCL2L2, BCL2L2-PABPN1, BCL3, BCL6, BCL6B, BCL7A, BCL7B, BCL7C,
BCL9, BCL9L, BCLAF1, BCO1, BCO2, BCOR, BCR, BCS1L, BDH2, BDKRB1, BDKRB2, BDNF, BDNF-AS, BDP1, BEAN1, BECN1, BEND3, BEND5, BEND6, BEST4, BET1, BET1L, BEX1, BEX2, BEX4,
BFAR, BFSP1, BGN, BHLHA15, BHLHA9, BHLHE22, BHLHE40, BHLHE41, BHMT2, BICC1, BICD1, BICD2, BICDL1, BID, BIK, BIN1, BIN3, BIRC2, BIRC3, BIRC5, BIRC6, BIVM, BKGD, BLCAP, BLM,
BLMH, BLOC1S1, BLOC1S1-RDH5, BLOC1S2, BLOC1S3, BLOC1S4, BLOC1S5, BLOC1S5-TXNDC5, BLOC1S6, BLVRA, BLVRB, BLZF1, BMAL1, BMAL2, BMERB1, BMF, BMI1, BMP1, BMP2, BMP2K, BMP3, BMP4, BMP6, BMP8A, BMPER,
BMPR1A, BMPR1B, BMPR2, BMS1, BMS1P1, BMS1P4, BNC1, BNC2, BNIP1, BNIP2, BNIP3, BNIP3L, BOC, BOD1, BOD1L1, BOK, BOK-AS1, BOLA1, BOLA3, BOLA3-DT, BOLL, BOP1, BORA, BORCS6, BORCS7,
BORCS7-ASMT, BPGM, BPHL, BPNT1, BPTF, BRAF, BRAP, BRAT1, BRCA1, BRCA2, BRCC3, BRD1, BRD3, BRD7, BRD8, BRD9, BRF1, BRF2, BRI3, BRI3BP, BRINP1, BRINP2, BRINP3, BRIP1, BRIX1,
BRK1, BRME1, BRMS1, BRMS1L, BROX, BRPF1, BRPF3, BRSK1, BRSK2, BRWD1, BRWD1-AS1, BRWD3, BSCL2, BSDC1, BSG, BSN, BSN-DT, BSPRY, BST1, BTAF1, BTBD1, BTBD10, BTBD19, BTBD2, BTBD3,
BTBD6, BTBD7, BTBD8, BTBD9, BTC, BTD, BTF3, BTF3L4, BTG1, BTG2, BTG3, BTG4, BTN1A1, BTN2A1, BTN2A2, BTN2A3P, BTN3A1, BTN3A2, BTN3A3, BTRC, BUB1, BUB1B, BUB3, BUD13, BUD31,
BYSL, BZW1, BZW2, C10orf53, C10orf67, C10orf88, C10orf95, C11orf16, C11orf24, C11ORF48, C11orf58, C11orf65, C11orf68, C11orf71, C11orf87, C11orf91, C11orf96, C12orf42, C12orf43, C12orf56, C12orf57, C12orf60, C12orf71, C12orf75, C14orf119,
C14orf132, C14orf39, C14orf93, C15orf40, C15orf61, C16orf46, C16orf86, C16orf95, C17orf100, C17orf107, C17orf58, C17orf75, C18ORF21, C18orf32, C18orf54, C19orf12, C19orf25, C19orf44, C19orf47, C19orf48P, C19orf53, C19orf73, C1D, C1GALT1, C1GALT1C1,
C1orf115, C1orf122, C1orf159, C1orf174, C1orf198, C1orf21, C1orf216, C1orf220, C1orf35, C1orf50, C1orf52, C1orf53, C1orf54, C1orf56, C1orf74, C1QBP, C1QL1, C1QL3, C1QL4, C1QTNF1, C1QTNF2, C1QTNF6, C1R, C1RL, C1RL-AS1,
C1S, C20orf144, C20orf96, C21orf58, C21orf91, C21orf91-OT1, C22orf15, C22orf23, C22orf39, C22orf46P, C2CD2, C2CD2L, C2CD3, C2CD4A, C2CD4D, C2CD5, C2orf15, C2orf42, C2orf68, C2orf69, C2orf76, C3orf18, C3orf36, C3orf38, C3orf52,
C3orf62, C3orf70, C3orf80, C4orf33, C4orf36, C4orf46, C4orf51, C5orf15, C5orf22, C5orf24, C5orf34, C5orf52, C5orf63, C6orf118, C6orf120, C6orf132, C6orf141, C6orf52, C6orf62, C6orf89, C7orf25, C7orf57, C8G, C8orf33, C8orf34,
C8orf44, C8orf44-SGK3, C8orf48, C8orf58, C8orf76, C8orf82, C9orf163, C9orf40, C9orf43, C9orf50, C9orf72, C9orf78, C9orf85, CA11, CA12, CA13, CA2, CA3, CA5B, CA5BP1, CA7, CAAP1, CAB39, CAB39L, CABCOCO1,
CABIN1, CABLES1, CABLES2, CABYR, CACFD1, CACHD1, CACNA1A, CACNA1C, CACNA1D, CACNA1G, CACNA1S, CACNA2D1, CACNB1, CACNB2, CACNB3, CACNB4, CACTIN, CACTIN-AS1, CACUL1, CACYBP, CAD, CADM1, CADM2, CADM3, CADM4,
CADPS, CADPS2, CAGE1, CAHM, CALB2, CALCB, CALCOCO1, CALCOCO2, CALCRL, CALD1, CALHM2, CALM1, CALM2, CALM3, CALR, CALR3, CALU, CALY, CAMK1, CAMK1D, CAMK2D, CAMK2G, CAMK2N1, CAMK2N2, CAMK4,
CAMKK1, CAMKK2, CAMKMT, CAMLG, CAMSAP1, CAMSAP2, CAMTA1, CAMTA2, CAND1, CAND2, CANT1, CANX, CAP1, CAP2, CAPG, CAPN1, CAPN10, CAPN15, CAPN2, CAPN5, CAPN7, CAPNS1, CAPRIN1, CAPRIN2, CAPS2,
CAPZA1, CAPZA2, CAPZB, CARD10, CARD16, CARD19, CARD6, CARD8, CARF, CARHSP1, CARINH, CARM1, CARNMT1, CARS1, CARS2, CASC15, CASC2, CASC3, CASD1, CASK, CASKIN2, CASP10, CASP2, CASP3, CASP4,
CASP6, CASP7, CASP8, CASP8AP2, CASP9, CASS4, CAST, CASZ1, CAT, CATSPER2P1, CATSPERD, CATSPERE, CATSPERG, CATSPERT, CAV1, CAV2, CBARP, CBFA2T2, CBFB, CBL, CBLB, CBLL1, CBLN3, CBR1, CBR3,
CBR4, CBS, CBX1, CBX2, CBX3, CBX3P2, CBX4, CBX5, CBX6, CBX7, CBX8, CBY1, CC2D1A, CC2D1B, CC2D2A, CC2D2B, CCAR1, CCAR2, CCBE1, CCDC102A, CCDC102B, CCDC106, CCDC107, CCDC110, CCDC112,
CCDC117, CCDC12, CCDC121, CCDC122, CCDC124, CCDC126, CCDC127, CCDC13, CCDC134, CCDC136, CCDC137, CCDC138, CCDC14, CCDC140, CCDC142, CCDC144BP, CCDC144CP, CCDC146, CCDC148, CCDC149, CCDC15, CCDC150, CCDC152, CCDC157, CCDC159,
CCDC160, CCDC163, CCDC167, CCDC169, CCDC169-SOHLH2, CCDC17, CCDC170, CCDC171, CCDC174, CCDC175, CCDC178, CCDC18, CCDC180, CCDC181, CCDC184, CCDC186, CCDC22, CCDC24, CCDC25, CCDC28A, CCDC28B, CCDC32, CCDC34, CCDC38, CCDC39,
CCDC40, CCDC42, CCDC43, CCDC47, CCDC50, CCDC51, CCDC57, CCDC59, CCDC6, CCDC61, CCDC62, CCDC66, CCDC68, CCDC69, CCDC7, CCDC71, CCDC71L, CCDC73, CCDC74A, CCDC74B, CCDC77, CCDC78, CCDC8, CCDC80, CCDC81,
CCDC82, CCDC83, CCDC85A, CCDC85B, CCDC85C, CCDC86, CCDC87, CCDC88A, CCDC88C, CCDC89, CCDC9, CCDC90B, CCDC92, CCDC93, CCDC97, CCDC9B, CCKAR, CCKBR, CCL2, CCM2, CCNA1, CCNA2, CCNB1, CCNB1IP1, CCNB2,
CCNC, CCND1, CCND2, CCND3, CCNDBP1, CCNE1, CCNE2, CCNF, CCNG1, CCNG2, CCNH, CCNI, CCNI2, CCNJ, CCNJL, CCNK, CCNL1, CCNL2, CCNO, CCNT1, CCNT2, CCNYL1, CCP110, CCPG1, CCR10,
CCS, CCSAP, CCSER1, CCSER2, CCT2, CCT3, CCT4, CCT5, CCT6A, CCT6A2P, CCT6A3P, CCT6B, CCT7, CCT8, CCZ1, CCZ1B, CD109, CD14, CD151, CD160, CD164, CD1D, CD200, CD248, CD274,
CD276, CD2AP, CD2BP2, CD302, CD320, CD34, CD38, CD40, CD44, CD46, CD47, CD55, CD58, CD59, CD63, CD68, CD72, CD74, CD81, CD82, CD83, CD8A, CD9, CD99L2, CDA,
CDADC1, CDAN1, CDC123, CDC14A, CDC14B, CDC16, CDC20, CDC20B, CDC23, CDC25A, CDC25B, CDC25C, CDC26, CDC27, CDC34, CDC37, CDC37L1, CDC40, CDC42, CDC42BPA, CDC42BPB, CDC42BPG, CDC42EP1, CDC42EP2, CDC42EP3,
CDC42EP4, CDC42EP5, CDC42SE1, CDC42SE2, CDC45, CDC5L, CDC6, CDC7, CDC73, CDCA2, CDCA3, CDCA4, CDCA5, CDCA7, CDCA7L, CDCA8, CDCP1, CDCP2, CDH10, CDH11, CDH13, CDH18, CDH2, CDH24, CDH4,
CDH6, CDHR2, CDIN1, CDIP1, CDIPT, CDK1, CDK10, CDK11A, CDK11B, CDK12, CDK13, CDK14, CDK15, CDK16, CDK17, CDK18, CDK19, CDK2, CDK20, CDK2AP1, CDK2AP2, CDK4, CDK5, CDK5R1, CDK5R2,
CDK5RAP1, CDK5RAP2, CDK5RAP3, CDK6, CDK7, CDK8, CDK9, CDKAL1, CDKL1, CDKL2, CDKL3, CDKL4, CDKL5, CDKN1A, CDKN1B, CDKN1C, CDKN2A, CDKN2A-AS1, CDKN2AIP, CDKN2B, CDKN2B-AS1, CDKN2C, CDKN2D, CDKN3, CDNF,
CDO1, CDON, CDPF1, CDR2, CDR2L, CDRT15P3, CDS1, CDS2, CDT1, CDV3, CDYL2, CEBPA, CEBPB, CEBPD, CEBPG, CEBPZ, CECR2, CECR7, CELF1, CELF4, CELF6, CELSR1, CELSR2, CELSR3, CEMIP,
CEMP1, CENATAC, CEND1, CENPA, CENPB, CENPBD1P, CENPC, CENPE, CENPF, CENPH, CENPI, CENPK, CENPL, CENPM, CENPN, CENPO, CENPP, CENPQ, CENPS, CENPS-CORT, CENPT, CENPU, CENPV, CENPW, CEP104,
CEP112, CEP120, CEP126, CEP128, CEP131, CEP135, CEP15, CEP152, CEP162, CEP164, CEP170, CEP170B, CEP19, CEP192, CEP250, CEP290, CEP295, CEP350, CEP41, CEP44, CEP55, CEP57, CEP57L1, CEP63, CEP68,
CEP70, CEP72, CEP76, CEP78, CEP83, CEP85, CEP85L, CEP89, CEP95, CEP97, CEPT1, CERCAM, CERK, CERKL, CERS1, CERS2, CERS4, CERS5, CERS6, CES2, CETN2, CETN3, CETN4P, CFAP119, CFAP161,
CFAP184, CFAP20, CFAP206, CFAP20DC, CFAP210, CFAP221, CFAP263, CFAP276, CFAP298, CFAP299, CFAP300, CFAP36, CFAP410, CFAP418, CFAP43, CFAP44, CFAP46, CFAP52, CFAP53, CFAP57, CFAP58, CFAP61, CFAP65, CFAP68, CFAP69,
CFAP70, CFAP74, CFAP77, CFAP90, CFAP95, CFAP97, CFAP97D1, CFD, CFDP1, CFH, CHCT1, CHLSN, CIMIP5, CIMIP6, CLBA1, CLMB, COA8, COQ8A, COQ8B, COXFA4L3, CPAP, CPLANE1, CRYBG1, CSTPP1, CYBC1,
CYREN, CZIB, DCPH1, DEMA1, DEPP1, DEUP1, DGLUCY, DIPK2A, DMAC2, DMAC2L, DNAAF19, DNAAF8, DNAAF9, DNAI7, DOCK8-AS1, DORIP1, DRC2, EMSY, EPCIP-AS1, EPOP, ERG28, FAAP100, FAAP20, FAAP24, FAM120A2P,
FAM174C, FAM241A, FBXW10B, FERRY3, FIMP1, FIRRM, FMC1, FNDC11, FSAF1, GATD3, GET3, GOLM2, GON7, GPAT3, GPAT4, GPRASP3, GRK2, GRK3, HAPSTR1, HDHD5-AS1, HDIP1, HIKESHI, HOATZ, HPF1, HROB,
IFTAP, IHO1, ILRUN, INAVA, INTS13, INTS15, IRX2-DT, JHY, KCNJ5-AS1, KICS2, KNL1, KYAT1, KYAT3, LIAT1, LINC01621, LINC02693, LINC02817, LINC02872, LINC02875, LINC02897, LINC02908, LINC02913, LINC03040, LINC03042, LTAP1,
LY6S-AS1, MACIR, MAIP1, MAPDA, MCUB, MEIOC, METTL26, MICOS13, MIR1915HG, MIR646HG, MISO1, MIX23, MOSMO, MRNIP, MTNAP1, MTRES1, MTRFR, MYG1, NAXD, NAXE, NCBP3, NDUFAF8, NICOL1, NKAPD1, NOCT,
NOPCHAP1, ODAD1, ODAD2, ODAD3, ODR4, PAK6-AS1, PALM2AKAP2, PAXX, PCOTH, PEAK3, PEX39, PGCKA1, PGGHG, PHAF1, PIERCE1, POLR1G, POPDC1, POPDC1-AS1, PRMT2IP, PRXL2C, QNG1, QTGAL, RAB5IF, RBIS, REX1BD,
RIMOC1, RIOX1, RLIG1, RMC1, RMP64, RNF32-DT, RPP38-DT, RTL10, RTRAF, RUSF1, S1PR3, SAMTOR, SELENOH, SGF29, SHFL, SHLD1, SLF1, SLIRP-OT1, SMIM29, SNHG28, SNHG32, SPACA9, SPINDOC, SPMIP4, SPOUT1,
SPRING1, STMP1, SVBP, TCIM, TEDC1, TEDC2, TIMM29, TLE5, TMEM121B, TMEM132E-DT, TMEM250, TMEM266, TMEM267, TMEM268, TOP6BL, TRAPPC14, TRIR, TRMO, TSLIG2, TWNK, UQCC6, VMA22, VPS35L, VPS50, VSIR,
VXN, WASHC3, WDCP, XTBD1, YJU2, YJU2B, YWHAH-AS1, ZFTA, ZNF22-AS1, ZNG1A, ZNG1B, ZNG1C, ZNG1E

Set: H3K4me3_fibroblast of mammary gland_hg19_1
